Organism: Homo sapiens
Source: Enrichr library Rare Diseases GeneRIF Gene Lists
Set type: genes associated with a disease
Resource: https://www.ncbi.nlm.nih.gov/gene/about-generif

Genes (133):
BLM MIR30A ERBB2 ERCC1 CASP3 SNAI1 XRCC3 MIF MAPK3 BIRC5 CD274 ERCC6 IL6 ITGB1 BRAF TNF RNF168 LIG4 BRCA1 APEX1 H2AX STAT3 PAK1 TP53 MIR21
MYC WEE1 TNFRSF10B NFE2L2 RAD51 MDM2 CDKN1A EZH2 PPM1D KDR EPAS1 PDCD1 CLIP2 RAD51C CDH1 RNF8 MTOR MUC1 MIR20A RET AR SIRT1 PTGS2 MIR125A XPA
HSPB1 CYBB CDKN2A XPC VCP PKM BCL2 ATR CHEK1 FOXO3 BECN1 NBN JUN CD44 CXCR4 ELAVL1 FAS PTEN PROM1 NHEJ1 WWOX KRAS MLH1 MIRLET7A1 NBR2
FOXM1 USP7 PRKDC KEAP1 RELA IGF1 RPA1 SERPINE1 PAK4 HSPA5 TWIST1 CAV1 CTNNB1 BIRC2 BRCA2 BMI1 MDC1 AKTIP MET MMP1 SNAI2 HDAC2 TP63 PARP1 XRCC4
MALAT1 MIR375 HMGB1 NFKB1 CREB1 MCL1 CDK1 MTA1 VEGFA E2F1 RELB MIR34A DDB2 HDAC1 ATM EGR1 FANCD2 TGFB1 AGO2 XRCC1 CHEK2 NOTCH1 MAPK1 SOD2 CCND1
HIF1A AKT1 MAPK14 RAC1 EGFR YAP1 TP53BP1 TNFSF10

Set: Radiation induced cancer
